# VGLL4

Organism: Homo sapiens
Source: miEAA, NPInter mature

microRNAs (82):
hsa-miR-3666 hsa-miR-188-3p hsa-miR-376c-3p hsa-miR-301b-3p hsa-miR-520c-3p hsa-miR-96-3p hsa-miR-382-3p hsa-miR-1827 hsa-miR-130b-3p hsa-miR-221-3p hsa-miR-296-3p hsa-miR-3065-3p hsa-miR-365a-3p hsa-miR-5195-3p hsa-miR-518e-3p hsa-miR-4255 hsa-miR-455-3p hsa-miR-18a-3p hsa-miR-3128 hsa-miR-506-3p hsa-miR-130a-3p hsa-miR-940 hsa-miR-222-3p hsa-miR-3152-3p hsa-miR-1297
hsa-miR-22-3p hsa-miR-301a-3p hsa-miR-129-2-3p hsa-miR-4269 hsa-miR-1226-3p hsa-miR-605-5p hsa-miR-4277 hsa-miR-526a-5p hsa-miR-26b-3p hsa-miR-509-3p hsa-miR-2278 hsa-miR-518f-3p hsa-miR-1251-5p hsa-miR-1184 hsa-miR-519b-3p hsa-miR-518d-3p hsa-miR-519a-3p hsa-miR-224-3p hsa-miR-519c-3p hsa-miR-1324 hsa-miR-4325 hsa-miR-365b-3p hsa-miR-19a-3p hsa-miR-523-3p hsa-miR-4313
hsa-miR-298 hsa-miR-873-5p hsa-miR-589-3p hsa-miR-148b-3p hsa-miR-4465 hsa-miR-302a-3p hsa-miR-522-3p hsa-miR-124-3p hsa-miR-802 hsa-miR-4291 hsa-miR-891b hsa-miR-450b-3p hsa-miR-1253 hsa-miR-3123 hsa-miR-26a-2-3p hsa-miR-3148 hsa-miR-2116-3p hsa-miR-495-3p hsa-miR-4273 hsa-miR-3139 hsa-miR-1285-3p hsa-miR-577 hsa-miR-19b-1-5p hsa-miR-508-3p hsa-miR-17-3p
hsa-miR-335-3p hsa-miR-4295 hsa-miR-509-3-5p hsa-miR-454-3p hsa-miR-1972 hsa-miR-145-3p hsa-miR-2117
